Organism: Arabidopsis thaliana
Source: Gene Ontology annotations
Aspect: molecular function
Evidence codes: IBA biological aspect of ancestor; IDA direct assay; IEA electronic annotation

Genes annotated directly (19):
- ABI1: enables, IDA PMID:22090030
- AT1G30470 (SIT4 phosphatase-associated family protein): enables, IDA PMID:33798747
- AT4G11040: enables, IDA PMID:25490966
- AT4G33920: enables, IDA PMID:33798747
- CPL1 (C-terminal domain phosphatase-like 1): enables, IDA PMID:12149434
- KAPP: enables, IDA PMID:9294234; IEA
- PAP25: enables, IDA PMID:25270985
- PAPP2C: enables, IDA PMID:18564962
- PHS1: enables, IDA PMID:15208393; IEA; IBA
- PP2A-3: enables, IDA PMID:26792519
- PP2C52: enables, IDA PMID:23058975
- PP2C74: enables, IDA PMID:22449965
- PP2CA: enables, IDA PMID:19458118
- PP5.2: enables, IDA PMID:15707897; IEA
- RP1: enables, IDA PMID:17996018; IBA
- SSP4: enables, IBA; IEA
- SSP4b: enables, IBA; IEA
- SSP5: enables, IBA; IEA
- WOL (CHASE domain containing histidine kinase protein): enables, IDA PMID:16753566

Genes annotated directly: enables, IEA (19):
AT1G20320, AT1G43600, AT1G43610, AT1G73820, AT2G02290, AT2G04930, AT2G35680, AT3G17550, AT4G06599, AT5G23470, AT5G54210, AT5G56610, BSL1, BSL2, BSL3, BSU1, CPL3, CPL4, CPL5

Genes annotated directly: enables, IBA (4):
- AT1G29770 (Haloacid dehalogenase-like hydrolase (HAD) superfamily protein)
- AT3G55960 (Haloacid dehalogenase-like hydrolase (HAD) superfamily protein)
- AT5G45700 (Haloacid dehalogenase-like hydrolase (HAD) superfamily protein)
- RP2 (PPDK regulatory protein 2)

Shown not to apply (2):
- HK2 (histidine kinase 2): enables, IDA PMID:16753566
- HK3 (histidine kinase 3): enables, IDA PMID:16753566

Further genes annotated to more specific terms (120):
- ABI2
- AHG1
- AT1G03590
- AT1G07160
- AT1G09160
- AT1G16220
- AT1G17545
- AT1G18030
- AT1G34750
- AT1G43900
- AT1G47380
- AT1G48040
- AT1G48120
- AT1G67820
- AT1G68410
- AT1G78200
- AT1G79630
- AT2G05050
- AT2G20050
- AT2G25070
- AT2G30020
- AT2G34740
- AT2G40860
- AT3G02750
- AT3G05640
- AT3G06270
- AT3G06670 (binding protein)
- AT3G09100 (mRNA capping enzyme family protein)
- AT3G09960 (Calcineurin-like metallo-phosphoesterase superfamily protein)
- AT3G09970 (Calcineurin-like metallo-phosphoesterase superfamily protein)
- AT3G12620
- AT3G15260
- AT3G16560
- AT3G16800
- AT3G17090
- AT3G17250
- AT3G23360
- AT3G27140
- AT3G44620
- AT3G51370
- AT3G51470
- AT3G55050
- AT3G62010 (metal ion-binding protein)
- AT3G62260
- AT3G63320
- AT3G63340 (kinase superfamily protein)
- AT4G08260
- AT4G08790 (Nitrilase/cyanide hydratase and apolipoprotein N-acyltransferase family protein)
- AT4G16580
- AT4G28400
- AT4G31860
- AT4G32950
- AT4G33500
- AT4G38520
- AT5G01290 (mRNA capping enzyme family protein)
- AT5G01700
- AT5G02760
- AT5G06750
- AT5G10740
- AT5G10900 (Calcineurin-like metallo-phosphoesterase superfamily protein)
- AT5G24940
- AT5G26010
- AT5G26760
- AT5G27930
- AT5G28210 (mRNA capping enzyme family protein)
- AT5G53140
- AT5G66080
- AT5G66720
- CDC25
- CPK28 (calcium-dependent protein kinase 28)
- CPL2 (carboxyl-terminal domain (ctd) phosphatase-like 2)
- DBP1
- DSPTP1
- EYA (eyes absent-like protein)
- FYPP1 (Calcineurin-like metallo-phosphoesterase superfamily protein)
- FYPP3
- HAB1 (HYPERSENSITIVE TO ABA1)
- HAB2 (homology to ABI2)
- HAI1 (PP2C protein (Clade A protein phosphatases type 2C))
- HAI2 (highly ABA-induced PP2C protein 2)
- HAI3 (highly ABA-induced PP2C protein 3)
- IBR5 (indole-3-butyric acid response 5)
- MKP1
- MKP2
- PAS2 (Protein-tyrosine phosphatase-like, PTPLA)
- PBCP
- PEN2
- PEN3
- PIA1
- PLL1 (poltergeist like 1)
- PLL2 (pol-like 2)
- PLL3 (pol-like 3)
- PLL4 (poltergeist like 4)
- PLL5 (pol-like 5)
- POL
- PP2A
- PP2A-1
- PP2A-2
- PP2A-4
- PP2C5
- PP2CG1
- PP7
- PPX1
- PPX2
- PTEN1
- PTP1
- RR22 (response regulator 22)
- RR24 (response regulator 24)
- SOS3 (Calcium-binding EF-hand family protein)
- TAP38
- TOPP1
- TOPP2
- TOPP3
- TOPP4
- TOPP5
- TOPP6
- TOPP7 (Calcineurin-like metallo-phosphoesterase superfamily protein)
- TOPP8 (Calcineurin-like metallo-phosphoesterase superfamily protein)
- TOPP9 (Calcineurin-like metallo-phosphoesterase superfamily protein)
- WIN2 (HOPW1-1-interacting 2)

GO term: phosphoprotein phosphatase activity
Catalysis of the reaction: a phosphoprotein + H2O = a protein + phosphate. Together with protein kinases, these enzymes control the state of phosphorylation of cellular proteins and thereby provide an important mechanism for regulating cellular activity.
Identifier: GO:0004721
Synonyms: phosphoprotein phosphohydrolase activity; protein phosphatase activity
Parent terms: is a phosphatase activity; is a catalytic activity, acting on a protein
Child terms with annotated genes: protein serine/threonine phosphatase activity (136); protein tyrosine phosphatase activity (21); protein tyrosine/serine/threonine phosphatase activity (4); protein tyrosine/threonine phosphatase activity (2); MAP kinase phosphatase activity (5); [acetyl-CoA carboxylase]-phosphatase activity (1); [pyruvate kinase]-phosphatase activity (1); protein histidine phosphatase activity (2)
